Organism: Homo sapiens
Source: ChEA3 tissue library, skin
Content: genes co-expressed with the factor in samples of this tissue

Co-expressed genes (300):
RP1-69E11.3, RBM17P4, PIRT, RAP1BP2, RP11-730B22.1, RP11-727A23.8, SYF2P1, SDHDP2, NEFH, NEFHP1, RP11-762H8.2, MAP4K2, INA, NEK3, GNB3, RPL4P6, SPRN, ZNF764, PCDHA13, R3HDM1, AC006033.22, SLC25A35, MTMR9, ZRANB1, RPL23AP23,
ATP5PDP4, FAM133B, RP11-480I12.2, PKN2, CTD-2200P10.1, AC024082.4, TXLNGY, ZNF90P1, LDHAP2, TTC21A, RP11-195C7.2, LYG1, RP11-64K10.1, C2CD3, LSG1, SYAP1, AC243687.1, AC008850.3, TRMT10C, CFHR4, HMGN2P40, SYCP2L, RAB11FIP1P1, PTPN4, CDK19,
HRH1, KIF5A, ILF2P2, RIF1, ACAD10, PCM1, C17orf78, MICOS10P3, XRN1, SSX3, SIGLEC16, FGF14, RYK, STX16, RP11-571F15.2, ZNF846, TIGD5, UBQLNL, HMGB1P38, RPL36P2, OR7E31P, KATNA1, CDKN1C, ZNF808, ZNF425,
RP11-629F19.1, ZNF814, MAPK1, GOLGA8R, GTPBP3, PPIP5K2, TAS2R14, RP11-393I2.2, SCLT1, TENT4B, IDH3G, GRIK2, ZDHHC17, OR10V3P, ZYG11B, CD46, TM2D2, DDX42, HDAC8, RPL29P14, TRIM23, RUFY3, SMARCA1, RP1-21O18.3, RP11-578O24.2,
VAPA, RPS19P3, ANKRD20A8P, ZMYM1, BIVM, NUP210L, PPIAP7, ANKRD20A3P, EIF1P1, RPL23AP34, PTPMT1, BDH2, ADAMTSL2, LRRC57, RPL32P34, IMMP1L, ZNF800, TRPA1, ATOSA, CCDC186, CBLB, NCEH1, ZNF562, HACD1, GBP3,
EOGT, MTND4LP1, GRIK1, COA1, AC133965.1, SPDYE7P, TSPYL2, AC094019.4, ZC3H8, CEP250, RP11-718B12.5, CFHR3, CARNS1, UGT2B4, SMCO1, RP11-65E22.2, TTC3, CBFA2T2, SAMD11, BECN1, LRRN2, PRAMEF19, CPSF2, FAM161A, SLC17A7,
NDE1P2, BOLA2P2, BATF2, ZBTB40, ERICH1, SELENOO, DDR2, FRS2, TXNP6, ZNF542P, PWWP2A, REST, NAA35, AC006116.27, RP11-444E17.6, SLC35A3, COLEC11, DDX20, OAZ2, RP11-760D2.13, ZNF558, ABI2, RBM26, KRCC1, GPATCH2L,
AC017081.1, AC017081.3, AP4B1, PPARGC1B, ZNF639, PPIAP23, TMEM210, APOL2, H3P44, MRPL49, AP000705.8, DMBX1, SCAF11, TBCK, TSC1, C18orf32, FLI1, RP11-128B16.5, C1D, CIAO1, FIGN, BRF2, SLC51A, DGKH, CEP76,
WRAP73, RP11-307A17.2, TYW5, HSFY3P, CARF, LYSMD1, NCKAP5, AP4S1, PMCHL2, RPL3P6, TIMM9P2, OLA1P2, AGAP5, CCT6A3P, NDUFAF4, RPL12P40, HMGB1P8, USP3, TTC14, RP11-820K3.3, RP11-606M12.1, HAUS3, RPL29P2, TMEM170A, RP11-417N10.3,
PSMC2, ZNF8, ZNF208, CHD9, AC007256.5, ZNF157, RPL13P2, IFT38, GP6, LBHD1, MIB1, MTCYBP32, TBPL1, MTND1P9, SMIM31, OLA1P3, AOC4P, MRPL50, PRDM10, ARHGAP11B, SLC14A2, RHOJ, SULT1C4, MRPL47, RERE,
MTND5P28, FRG1CP, MED28P4, GATAD1, SMIM8, PDE5A, TBC1D31, MAGEB10, NR4A3, CEP135, RPL19P18, TRIM13, LYRM4, OTUD4, TMEM236, TOGARAM1, RPS20P22, ZBTB35, CCDC198, DALRD3, AC007790.4, DNAAF6, UBXN2A, ESCO1, TBC1D30,
AKAP8, ZNF714, GAL3ST1, PYHIN5P, VCPIP1, RNGTT, LRTOMT, RP4-545C24.5, ADAMTS13, HELZ, ZNF844, CFHR1, AHI1, RP11-493E3.1, MOG, CDC14A, FAM227A, LTN1, UACA, RP11-266I3.1, UTP14C, ITGAD, C5AR2, MRRF, P3H3

Transcription factor: ZNF197 (zinc finger protein 197)
